Relations of Homo sapiens ACBD5 in MSigDB transcription factor motif sets, through Pathway Commons

ACBD5 has its expression controlled by ALX1; ELK1; PAX4; SP1; TFCP2; TRAF4; VSX1.